Hsp90 protein binding
Canis lupus familiaris, Gene Ontology annotations

Binding to Hsp90 proteins, any of a group of heat shock proteins around 90kDa in size.

Identifier: GO:0051879
Synonyms: Hsp90 binding; Hsp90 class protein binding
Parent terms: is a heat shock protein binding
Aspect: molecular function
Evidence codes: IBA biological aspect of ancestor; IEA electronic annotation; ISS sequence or structural similarity

Genes annotated directly (3):
- A0A8I3PZK1: enables, IEA; IBA
- CYP1A1 (cytochrome P450 family 1 subfamily A member 1): enables, ISS
- CYP2E1 (cytochrome P450 family 2 subfamily E member 1): enables, ISS

Genes annotated directly: enables, IBA; IEA (7):
A0A8I3MFV2, FKBP6, PACRG, PPEF2, TELO2, UNC45A, UNC45B

Genes annotated directly: enables, IEA (25):
STIP1, STUB1, GBP1, BMAL1, RPS3, HDAC6, SLC12A2, TSC1, TTC4, NUP62, NR3C1, AHSA1, KSR1, CDK5, PPID, TSC2, USP19, AHR, KPNB1, NPAS2, ERN1, CDC37, NOD2, HIF1A, HDAC8
